autolysosome
Drosophila melanogaster, FlyBase phenotype annotations (phenotypic class, or the anatomical structure affected)

Genes whose perturbation gives this phenotype (23):
- Arl8 (ADP ribosylation factor-like 8): Arl8<e00336> (third instar larval stage) PMID:30590083
- Atg101 (Autophagy-related 101): Atg101<6h> (wandering third instar larval stage) PMID:30760524; Atg101<6h> (early third instar larval stage, calorie restriction conditional) PMID:30760524
- Atg14 (Autophagy-related 14): Atg14<d13> (somatic clone, third instar larval stage) PMID:27559127
- Atg6 (Autophagy-related 6): Atg6<1> PMID:23406899
- EndoB (Endophilin B): EndoB<4> (decreased number, larval stage, nutrition conditional) PMID:34933093
- Gyf (Gigyf): Gyf<MI00455> PMID:26086452
- Hsp67Bc (Heat shock gene 67Bc): Hsp67Bc<0> (adult stage) PMID:34719095
- htt (huntingtin): htt<98E2> (adult stage, progressive) PMID:25686248
- Mon1 (Monensin sensitivity 1): Mon1<mut4> (somatic clone, third instar larval stage) PMID:27559127
- Nil (Nilkantha): Nil<1> (increased number, third instar larval stage) PMID:35037620
- Rab2 (Rab2): Rab2<d42> (larval stage) PMID:28483915
- Rab3-GAP (Rab3 GTPase activating protein): Rab3-GAP<MI11001> (cell autonomous, somatic clone, third instar larval stage) PMID:32248620
- Rab40 (Rab40): Rab40<indel> (early third instar larval stage) PMID:34469730
- Recs1 (Recs1): Recs1<MI08483> (increased number, larval stage) PMID:34767445
- Sap-r (Saposin-related): Sap-r<2.2> (adult stage) PMID:28389479
- Ubqn (Ubiquilin): Ubqn<1> (adult stage, somatic clone) PMID:30804504; Ubqn<1> (somatic clone, third instar larval stage) PMID:30804504
- Uvrag (UV-resistance associated gene): Uvrag<LL03097> (wandering third instar larval stage, nutrition conditional) PMID:24554766; Uvrag<B21> (wandering third instar larval stage, nutrition conditional) PMID:24554766
- vap (vacuolar peduncle): vap<KS67> (larval stage) PMID:30735514
- Vps11 (Vacuolar protein sorting 11): Vps11<LL06553> (wandering third instar larval stage, nutrition conditional) PMID:24554766
- Vps16A (Vacuolar protein sorting 16A): Vps16A<FUD> (wandering third instar larval stage, nutrition conditional) PMID:24554766
- wash (washout): wash<Δ185> (third instar larval stage, nutrition conditional) PMID:27884932
- wcy (wacky): wcy<C> (adult stage, somatic clone) PMID:26812014; wcy<A> (adult stage, somatic clone) PMID:26812014
- Wdr24 (WD repeat domain 24): Wdr24<1> (third instar larval stage) PMID:27166823; Wdr24<1> PMID:27166823
